CTD Gene-Disease Associations
Organism: Homo sapiens
Source: Harmonizome
Disease-gene interactions from manually curated literature

MDC1B (Muscular Dystrophy, Congenital, 1B)
ALG1 (Congenital disorder of glycosylation type 1K)
SYN1 (Epilepsy, X-Linked, with Variable Learning Disabilities and Behavior Disorders)
TREX1 (Chilblain lupus)
POLG (Progressive External Ophthalmoplegia with Mitochondrial DNA Deletions, Autosomal Recessive)
ALOXE3 (Ichthyosis, Lamellar, 5)
PHF8 (Siderius X-linked mental retardation syndrome)
ARX (Mental Retardation, X-Linked, With Or Without Seizures, Arx-Related)
RET, NTRK1 (Familial medullary thyroid carcinoma; OMIM mapping confirmed by DO. [SN]. (Human Disease Ontology, DOID_0050547))
CD8A (CD8 Deficiency, Familial)
CHEK2 (Li-Fraumeni Syndrome 2)
SOX10 (Waardenburg Syndrome, Type 4c)
GNE (Inclusion body myopathy autosomal recessive)
KRT74 (WOOLLY HAIR, AUTOSOMAL DOMINANT)
GAA (Glycogen Storage Disease Type II; A glycogen storage disease that has_material_basis_in deficiency of the lysosomal acid alpha-glucosidase enzyme resulting in damage to muscle and nerve cells due to an accumulation of glycogen in the lysosome. (Human Disease Ontology, DOID_2752))
RAD51C (FANCONI ANEMIA, COMPLEMENTATION GROUP O)
NMTC1 (Thyroid Carcinoma, Nonmedullary 1)
CRYBB3 (Cataract, Congenital Nuclear, Autosomal Recessive 2)
EPM2A, NHLRC1 (Lafora Disease; OMIM mapping confirmed by DO. [SN]. (Human Disease Ontology, DOID_3534))
IL1RAPL1 (MENTAL RETARDATION, X-LINKED 21)
GLC1C (GLAUCOMA 1, PRIMARY OPEN ANGLE, C)
TNF (Anemia, Refractory)
GJB6, GJB2 (Deafness, Autosomal Dominant 3A)
CUL4B (MENTAL RETARDATION, X-LINKED, SYNDROMIC, CABEZAS TYPE)
SAX1 (Ataxia, Spastic, 1, Autosomal Dominant)
CELA3B (Exocrine Pancreatic Insufficiency)
DFNB27 (Deafness, Autosomal Recessive 27)
SLC11A1, NLRP3, IFNL3 (Food Hypersensitivity; A hypersensitivity reaction type I disease that is an abnormal response to a food, triggered by the body's immune system. (Human Disease Ontology, DOID_3044))
NEUROG3 (Diarrhea 4, Malabsorptive, Congenital)
FWS (FORSYTHE-WAKELING SYNDROME)
